ATP hydrolysis activity
Caenorhabditis elegans, Gene Ontology annotations

Catalysis of the reaction: ATP + H2O = ADP + H+ phosphate. ATP hydrolysis is used in some reactions as an energy source, for example to catalyze a reaction or drive transport against a concentration gradient.

Identifier: GO:0016887
Synonyms: adenosine 5'-triphosphatase activity; adenosine triphosphatase activity; adenosinetriphosphatase activity; ATP hydrolase activity; ATP phosphohydrolase activity
Parent terms: is a ribonucleoside triphosphate phosphatase activity; part of ATP-dependent activity
Aspect: molecular function
Evidence codes: EXP inferred from experiment; IBA biological aspect of ancestor; IDA direct assay; IEA electronic annotation; ISS sequence or structural similarity; NAS non-traceable author statement

Genes annotated directly (19):
- ntp-1 (Nucleoside-triphosphatase ntp-1): enables, IDA PMID:15102851
- spas-1 (Spastin homolog): enables, NAS PMID:17531954; IDA PMID:19619244; IEA; IBA
- chd-3 (Chromodomain-helicase-DNA-binding protein 3 homolog): enables, ISS; IBA; IEA
- figl-1 (AAA domain-containing protein;Fidgetin-like protein 1;Spastin/Vps4 C-terminal domain-containing protein): enables, IDA PMID:15581640; IDA PMID:16621600; IDA PMID:23979136; IEA; 1 more
- drh-3 (Helicase ATP-binding domain-containing protein): enables, IDA PMID:24435798
- rha-1 (ATP-dependent RNA helicase A;RNA helicase): enables, ISS; IBA; IEA
- asna-1 (ATPase asna-1): enables, IDA PMID:17289575; IDA PMID:17419726; IEA; IBA
- cdc-48.1 (Transitional endoplasmic reticulum ATPase homolog 1): enables, IDA PMID:18782221; IDA PMID:18854144; IDA PMID:21454554; IEA; 1 more
- hsp-90 (Heat shock protein 90): enables, IDA PMID:19559711; IEA; IBA
- rad-51 (DNA repair protein RAD51 homolog): enables, IDA PMID:16843491
- stc-1 (Heat shock 70 kDa protein 13): enables, IEA; ISS PMID:9358068
- hsp-1 (Heat shock protein hsp-1): enables, IDA PMID:19559711; IDA PMID:25053410; IEA; IBA
- cdc-48.2 (Transitional endoplasmic reticulum ATPase homolog 2): enables, IDA PMID:18782221; IEA; IBA
- cdc-48.3 (ATPase family protein 2 homolog): enables, IDA PMID:18854144; IEA; IBA
- rme-1 (Dynamin-type G domain-containing protein): enables, IDA PMID:15710626
- laf-1 (ATP-dependent RNA helicase laf-1): enables, EXP PMID:27546789; IEA
- hsp-3 (Heat shock 70 kDa protein C): enables, IEA; IBA; ISS PMID:2225768
- hsp-4 (Endoplasmic reticulum chaperone BiP homolog;Heat shock 70 kDa protein D): enables, IEA; ISS; IBA
- rad-50 (DNA repair protein rad-50;Zinc-hook domain-containing protein): enables, IEA; ISS

Genes annotated directly: enables, IEA (158):
pgp-6, rpt-3, haf-9, haf-3, mca-3, cft-1, ctf-18, pmp-2, rpt-4, mlh-1, catp-6, mrp-5, catp-3, pgp-1, rcq-5, catp-4, cgh-1, inf-1, abt-4, cct-2, bcs-1, T24H7.2, glh-4, mrp-2, haf-6,
hel-1, tor-2, rfc-2, abch-1, hsp-110, pms-2, Y47C4A.1, ooc-5, spg-7, catp-1, ymel-1, pmr-1, pgp-10, tat-3, wht-6, pgp-3, vwa-8, tat-4, F44B9.8, smc-4, tor-1, ZK686.2, catp-7, pgp-2, wht-4,
abcf-2, Y94H6A.5, cct-1, cct-6, rpt-5, cdc-6, catp-2, dpy-27, abce-1, abcf-3, ZK512.2, haf-7, catp-5, wht-7, T14G8.3, haf-4, rfc-1, E02H1.6, pmp-1, cct-4, smc-3, mog-5, haf-8, abt-2, pmp-5,
mca-2, rpt-1, F56F11.4, T19C9.10, wht-5, him-1, znfx-1, rha-2, tat-5, abcf-1, wrn-1, eat-6, rad-54.L2, pgp-9, pgp-4, B0511.6, mca-1, mrp-7, tat-6, wht-1, lonp-2, Y116F11A.1, pmp-3, catp-8, vha-13,
rpt-6, lonp-1, abtm-1, glh-2, mrp-3, T26G10.1, C44C10.10, haf-2, cct-8, glh-1, wht-2, haf-1, mrp-1, pgp-13, pgp-7, sca-1, ced-7, pgp-8, abt-5, ddx-10, hmt-1, C11G6.2, cct-3, orc-1, cct-5,
mix-1, mog-4, mrp-8, glh-3, C23H4.6, pgp-11, mrp-4, tat-2, dna-2, pch-2, btf-1, pmp-4, ZK938.3, pgp-12, xnp-1, tat-1, mcm-7, rtel-1, rfc-4, pgp-14, cct-7, C10G11.8, rpt-2, wht-8, wht-3,
mrp-6, mspn-1, cku-80, ddx-35, mog-1, abt-1, pgp-5, atad-3

Genes annotated directly: enables, ISS (5):
act-1 act-3 helq-1 act-2 act-4

Genes annotated directly: enables, ISS; IEA (16):
C08F8.2, chl-1, ddx-15, him-6, K02F3.12, mcm-4, mcm-5, mcm-6, morc-1, rde-12, ruvb-1, ruvb-2, smg-2, smrc-1, smrd-1, snrp-200

Genes annotated directly: enables, IEA; IBA (19):
C30F12.2 D2030.2 enpl-1 F11F1.1 F44E5.4 F44E5.5 F55F10.1 hsp-6 hsp-70 hsp-75 K07A3.3 lex-1 mac-1 mei-1 nsf-1 ola-1 prx-1 prx-6 vps-4

Genes annotated directly: enables, IBA (18):
- unc-116 (Kinesin heavy chain)
- chd-1 (Chromodomain-helicase-DNA-binding protein 1)
- klp-19 (Kinesin-like protein klp-19)
- klp-13 (Kinesin-like protein)
- klp-4 (Kinesin motor domain-containing protein)
- ssl-1 (Helicase ssl-1)
- klp-20 (Kinesin-like protein klp-20)
- zen-4 (Kinesin-like protein)
- klp-18 (Kinesin motor domain-containing protein)
- klp-7 (Kinesin-like protein)
- klp-12 (Kinesin-like protein klp-12)
- unc-104 (Kinesin-like protein unc-104)
- osm-3 (Osmotic avoidance abnormal protein 3)
- klp-15 (Kinesin motor domain-containing protein)
- klp-6 (Kinesin-like protein)
- chd-7 (Chromodomain and Helicase Domain protein)
- klp-11 (Kinesin-like protein)
- let-418 (Protein let-418)

Complexes and other annotated entities (2):
- BAF chromatin remodeling complex: enables, NAS PMID:23457234
- PBAF chromatin remodeling complex: enables, NAS PMID:24421384
